Disease: primary ciliary dyskinesia 48
Species: Mus musculus
Database: Alliance of Genome Resources disease annotations
Description: A primary ciliary dyskinesia characterized by recurrent upper and lower respiratory infections due to impaired ciliary movement and clearance, resulting from defects in the radial spokes and central pairs of microtubules in motile cilia that has material basis in homozygous mutation in the NME5 gene on chromosome 5q31. Situs abnormalities have not been reported.
Identifier: DOID:0070761
Synonyms: CILD48; primary ciliary dyskinesia-48 without situs inversus
Parent terms: is a autosomal recessive disease; is a primary ciliary dyskinesia
Evidence codes: IEA electronic annotation

Associated genes (1):
- Nme5 (NME/NM23 family member 5): implicated via orthology, IEA based on NME5 (Hsa)
